Organism: Homo sapiens
Source: miEAA, NPInter mature

microRNAs (2):
hsa-miR-1224-3p, hsa-miR-873-5p

microRNA set: TFIP11
